# Middle lamella

Organism: Homo sapiens
Source: Enrichr library Jensen COMPARTMENTS
Set type: proteins located in a subcellular compartment
Resource: http://compartments.jensenlab.org/

Genes (24):
ITGA2, LGALS4, UAP1, GNS, NHERF1, AGPS, ARAF, OCLN, MGAM, LMAN1L, CNR1, F11R, GLA, HRG, CGN, EDC4, CUL3, TUBB4A, RGL1, GLB1, THEM4, SYMPK, HAAO, CDSN
